AKAP6
Homo sapiens, Harmonizome dataset Pathway Commons Protein-Protein Interactions

A kinase (PRKA) anchor protein 6. The A-kinase anchor proteins (AKAPs) are a group of structurally diverse proteins, which have the common function of binding to the regulatory subunit of protein kinase A (PKA) and confining the holoenzyme to discrete locations within the cell. This gene encodes a member of the AKAP family. The encoded protein is highly expressed in various brain regions and cardiac and skeletal muscle. It is specifically localized to the sarcoplasmic reticulum and nuclear membrane, and is involved in anchoring PKA to the nuclear membrane or sarcoplasmic reticulum. [provided by RefSeq, Jul 2008] (NCBI Entrez Gene Database, 9472)

Link: http://www.ncbi.nlm.nih.gov/gene/9472
Set type: interacting protein
Association: protein-protein associations from low-throughput or high-throughput protein-protein interaction data
Measurement: association by data aggregation

Genes (18):
- CALM1 (calmodulin 1)
- DTNBP1 (dystrobrevin binding protein 1)
- MYC (MYC proto-oncogene, bHLH transcription factor)
- DISC1 (DISC1 scaffold protein)
- CRK (CRK proto-oncogene, adaptor protein)
- RYR2 (ryanodine receptor 2)
- PRKAR2A (protein kinase cAMP-dependent type II regulatory subunit alpha)
- SRC (SRC proto-oncogene, non-receptor tyrosine kinase)
- PDE4A (phosphodiesterase 4A)
- ABL1 (ABL proto-oncogene 1, non-receptor tyrosine kinase)
- NCK1 (NCK adaptor protein 1)
- OPTN (optineurin)
- PIK3R1 (phosphoinositide-3-kinase regulatory subunit 1)
- CFTR (CF transmembrane conductance regulator)
- PDE4D (phosphodiesterase 4D)
- CDC5L (cell division cycle 5 like)
- GRB2 (growth factor receptor bound protein 2)
- FYN (FYN proto-oncogene, Src family tyrosine kinase)
